Phenotype: abnormal mammary gland development
Species: Mus musculus
Database: Mouse Genome Informatics, Mammalian Phenotype annotations of single-gene genotypes
Description: aberration in the differentiation of the mammary gland during early embryogenesis or during sexual maturity
Identifier: MP:0000628
Synonyms: abnormal breast development; abnormal Brustdruese development; abnormal glandula mammaria development; abnormal Lactiferous gland development; abnormal lactiferous gland development; abnormal Lobe of breast development
Parent terms: is a abnormal mammary gland morphology; is a abnormal gland development; is a abnormal skin adnexa development
Child terms with annotated genes: abnormal branching of the mammary ductal tree (43); abnormal mammary gland embryonic development (10); abnormal mammary gland growth during pregnancy (41); abnormal mammary gland growth during lactation (26); abnormal involution of the mammary gland (21); abnormal mammary gland pattern (1); abnormal nipple development (4); abnormal mammary line morphology (2)

Genes whose perturbation gives this phenotype (47):
- Ntn1 (netrin 1): Ntn1<Gt(ST629)Byg>/Ntn1<Gt(ST629)Byg> PMID:12636918
- Ncoa1 (nuclear receptor coactivator 1): Ncoa1<tm1Bwo>/Ncoa1<tm1Bwo> PMID:9506940
- Bcl2l11 (BCL2 like 11): Bcl2l11<tm1.1Jad>/Bcl2l11<tm1.1Jad> PMID:14635229
- Mir31 (microRNA 31): Mir31<em1Nju>/Mir31<em1Nju> PMID:29051494
- Nrg3 (neuregulin 3): Nrg3<ska>/Nrg3<ska> PMID:10723730
- Hras (Hras proto-oncogene, GTPase): Hras<tm2Xbr>/Hras<tm2Xbr> PMID:18483625
- Prl (prolactin): Prl<tm1Hmn>/Prl<tm1Hmn> PMID:9384572
- Map3k14 (mitogen-activated protein kinase kinase kinase 14): Map3k14<aly>/Map3k14<aly> PMID:10910194; Map3k14<aly>/Map3k14<aly> PMID:8299692
- Kdm5b (lysine demethylase 5B): Kdm5b<Gt(RRO123)Byg>/Kdm5b<Gt(RRO123)Byg> PMID:24802759
- Hoxc6 (homeobox C6): Hoxc6<tm1Dds>/Hoxc6<tm1Dds> PMID:11002345
- Med1 (mediator complex subunit 1): Med1<tm2Rgr>/Med1<tm2Rgr> PMID:20351249
- Fkbp4 (FK506 binding protein 4): Fkbp4<tm1Shou>/Fkbp4<tm1Shou> PMID:16873445
- Trp53 (transformation related protein 53): Trp53<tm1Ldo>/Trp53<+> PMID:17996864
- Arhgap5 (Rho GTPase activating protein 5): Arhgap5<tm1Jset>/Arhgap5<+> PMID:12637587
- Neo1 (neogenin): Neo1<Gt(KST265)Byg>/Neo1<Gt(KST265)Byg> PMID:12636918
- Lats1 (large tumor suppressor): Lats1<tm1Tx>/Lats1<tm1Tx> PMID:9988269
- Prlr (prolactin receptor): Prlr<tm1Cnp>/Prlr<+> PMID:9009200; Prlr<tm1Cnp>/Prlr<+> PMID:11445538
- Sprn (shadow of prion protein): Sprn<em1Jvt>/Sprn<em1Jvt> PMID:32317725
- Ddr1 (discoidin domain receptor family, member 1): Ddr1<tm1Wfv>/Ddr1<tm1Wfv> PMID:11283268
- Esr1 (estrogen receptor 1 (alpha)): Esr1<tm1Ksk>/Esr1<tm1Ksk> PMID:10919287; Esr1<tm1Geog>/Esr1<tm1Geog> PMID:18339713; Esr1<tm2.1Gsc>/Esr1<tm2.1Gsc> PMID:19574448; 4 more
- Plg (plasminogen): Plg<tm1Jld>/Plg<tm1Jld> PMID:11003846
- Cited1 (Cbp/p300-interacting transactivator with Glu/Asp-rich carboxy-terminal domain 1): Cited1<tm1Fmar>/Cited1<tm1Fmar> PMID:16278680
- Ncoa3 (nuclear receptor coactivator 3): Ncoa3<tm1Jxu>/Ncoa3<tm1Jxu> PMID:10823921
- Gt(ROSA)26Sor (gene trap ROSA 26, Philippe Soriano): Gt(ROSA)26Sor<tm4(H1/tetO-RNAi:Ezh2)Arte>/Gt(ROSA)26Sor<+> PMID:23712803; Gt(ROSA)26Sor<tm5(H1/tetO-RNAi:Ezh2)Arte>/Gt(ROSA)26Sor<+> PMID:23712803
- Net1 (neuroepithelial cell transforming gene 1): Net1<tm1.2Jafr>/Net1<tm1.2Jafr> PMID:25321414
- Xiap (X-linked inhibitor of apoptosis): Xiap<tm1Vdr>/Xiap<tm1Vdr> PMID:15540113
- Tbx3 (T-box 3): Tbx3<tm1.1(cre)Vmc>/Tbx3<tm1.1(cre)Vmc> PMID:17473172
- Brca1 (breast cancer 1, early onset): Brca1<tm5.1Cxd>/Brca1<tm5.1Cxd> PMID:19996295
- Cebpb (CCAAT/enhancer binding protein beta): Cebpb<tm1Pfj>/Cebpb<tm1Pfj> PMID:9637691; Cebpb<tm1Vpo>/Cebpb<tm1Vpo> PMID:9637692
- Elf5 (E74-like factor 5): Elf5<tm1Mapr>/Elf5<+> PMID:15650748
- Slc30a2 (solute carrier family 30 (zinc transporter), member 2): Slc30a2<tm1Kgna>/Slc30a2<tm1Kgna> PMID:25851903
- Stat5a (signal transducer and activator of transcription 5A): Stat5a<tm1Mam>/Stat5a<tm1Mam> PMID:9009201
- Tnfaip3 (tumor necrosis factor, alpha-induced protein 3): Tnfaip3<m1Apb>/Tnfaip3<m1Apb> PMID:35464428
- Cyp7b1 (cytochrome P450, family 7, subfamily b, polypeptide 1): Cyp7b1<tm1Lth>/Cyp7b1<tm1Lth> PMID:15710898
- Dgat1 (diacylglycerol O-acyltransferase 1): Dgat1<tm1Far>/Dgat1<tm1Far> PMID:15163627
- Pgr (progesterone receptor): Pgr<tm1Bwo>/Pgr<tm1Bwo> PMID:7557380; Pgr<tm1Lyd>/Pgr<tm1Lyd> PMID:12403837
- Frmd3 (FERM domain containing 3): Frmd3<em1Zhaj>/Frmd3<em1Zhaj> PMID:38959315
- Lbh (limb-bud and heart): Lbh<tm1.2Kbri>/Lbh<tm1.2Kbri> PMID:23495064
- Stat5b (signal transducer and activator of transcription 5B): Stat5b<tm1Hwd>/Stat5b<tm1Hwd> PMID:9207075
- Gprc6a (G protein-coupled receptor, family C, group 6, member A): Gprc6a<tm1Ldq>/Gprc6a<tm1Ldq> PMID:19050760
- Zfp157 (zinc finger protein 157): Zfp157<Gt(XC356)Byg>/Zfp157<Gt(XC356)Byg> PMID:22588720
- Csf1 (colony stimulating factor 1 (macrophage)): Csf1<op>/Csf1<op> PMID:7937762
- Igfbp7 (insulin-like growth factor binding protein 7): Igfbp7<tm1.1Dds>/Igfbp7<tm1.1Dds> PMID:24505323
- Hpse (heparanase): Hpse<tm1Jpli>/Hpse<tm1Jpli> PMID:19360105
- Apc (APC, WNT signaling pathway regulator): Apc<Min>/Apc<+> PMID:11215675
- Neat1 (nuclear paraspeckle assembly transcript 1 (non-protein coding)): Neat1<tm1.1Shna>/Neat1<tm1.1Shna> PMID:25316907
- Cdh3 (cadherin 3): Cdh3<tm1Hyn>/Cdh3<tm1Hyn> PMID:9362520

Further genes annotated to more specific terms (79):
Aebp1 Afap1 Agap2 Ahr Anpep Areg B4galt1 Bhlha15 Bmf Brca2 Bsx Cav1 Cbl Ccnd1 Ccne1 Cd44 Cebpd Chuk Crebrf Csf1r Cuzd1 Edar Erbb3 Esr2 Etv4
Fgf10 Fgfr2 Foxa1 Gal Gja1 Gli3 Gsn Hprt1 Hr Id2 Il13 Il4 Il6 Il6st Itga2 Kiss1r Lef1 Lep Lif Lrp4 Mfge8 Mir193b Mirc19 Mrtfa Msx2
Mtdh Mybl1 Neurl1a Nme1 Nos2 Npy4r Nrg1 Oas2 Olfm1 Oxt Pax3 Phb1 Pin1 Ptprf Pxmp2 Rln1 Rxfp1 Sirt1 Skil Slc30a4 Socs5 Stat6 Timp3 Tnfrsf11a Tnfsf11
tp Ttc9 Ube3a Xdh
